Disease: recurrent infections-inflammatory syndrome due to zinc metabolism disorder syndrome
Species: Homo sapiens
Database: GenCC gene-disease validity submissions
Identifier: MONDO:0016676

Genes (1):
- PSTPIP1 (proline-serine-threonine phosphatase interacting protein 1): supportive (unknown, Orphanet) PMID:26025129
